Organism: Homo sapiens
Source: Enrichr library DepMap WG CRISPR Screens Sanger CellLines 2019
Set type: genes whose CRISPR knockout reduces the fitness of a cancer cell line
Resource: https://depmap.org/

Genes (259):
ABHD10, ACOX1, ACVR2A, ADAM21, ADAR, ADGRG4, ADH5, AKR1D1, AKTIP, ALG10, ANLN, AP1S2, ARFIP1, ARHGAP11A, ARHGAP29, ARID4B, ARMC2, ARMCX6, ATP5PO, ATXN7L3, AZI2, BAMBI, BCAP29, BIRC6, BRD7,
BUD13, C1D, C2orf76, CCDC90B, CCNB1, CCNG1, CD58, CDCA3, CDCA5, CDK2, CFLAR, CHD4, CHTOP, CIAO2A, CIMAP3, CLASRP, COX7C, COXFA4, CRIPTO, CTDNEP1, CTDSPL2, CXCL11, CYP2C18, DCP2, DEFB114,
DEFB118, DEFB128, DEPDC1, DNAI4, DNAJA1, DNAJC9, DPY19L4, DSTN, EAPP, EEF1AKMT1, EIF4G2, ELL2, EXOSC1, FAIM, FAM76B, FAR2, FCGR1A, FECH, FGFR1OP2, FGFR2, FIS1, FKBP3, FMC1-LUC7L2, FNBP4, FTH1,
FXN, GABPB1, GMNN, GOLGA6B, GSDMB, GTF3C3, H2AC18, H2AC20, H2AC4, H2BC18, H3C11, HGS, HIGD1A, HIGD2A, HMGB1, HNRNPM, HSBP1, HSCB, HSD3B1, HYDIN, IL18, INIP, ITGB1, KANSL1, KDM5B,
KIF20A, KRTAP9-6, LETM2, LRRC28, MAD2L1BP, MANF, MBOAT2, MCMDC2, MCPH1, METTL15, MFN1, MIX23, MRPL41, MRPL43, MTRF1, NAA16, NASP, NBAS, NCKAP1, NELFA, NFYB, NOAZFP, NRBF2, NT5C3A, NT5DC1,
NUP58, NXF1, NXF2, NXT1, OBI1, OCIAD1, ODF2L, OTUD4, PAF1, PAXBP1, PCDH11X, PDCL2, PDS5A, PEX3, PFDN1, PGAM1, PICALM, PIGB, PIGC, PIGY, PIK3C3, PIP5K1A, PITRM1, PLAC9, PNISR,
POGLUT2, POTEG, PPAT, PPP1CA, PPP1R15B, PPP4R2, PRDX3, PRKACA, PRKRA, PRP4K, PSMD8, PTMA, PTMS, RARS2, RB1CC1, RBM48, RDM1, REDIC1, RFC1, RFK, RIC1, RILP, RNF145, RNF181, RPAIN,
RPGRIP1L, RTL8A, S100A7A, SART1, SCAP, SCGB1C1, SEC22A, SFSWAP, SKP2, SLC25A38, SLC39A10, SLC4A7, SMAD4, SMAGP, SMG7, SNAP23, SNAPIN, SPATA31A6, SPCS1, SRP72, SSX3, STX4, STX5, SUCLA2, SUGT1,
TAF5, TBP, TCEAL7, TCERG1, TEFM, TFEC, TGIF1, TIMM17A, TIPARP, TMSB4Y, TOMM20, TOMM70, TRIM48, TRPM7, TUBB4B, TWF1, UAP1, UBA6, UBE2N, UBR5, UCHL5, UGT1A6, UQCRB, UROD, USP1,
USP12, USP18, USP8, UTP3, VEZF1, VPS13D, VPS36, VPS37A, VPS4A, VPS52, WAPL, WDR7, WDR74, WFDC9, WWTR1, XAGE3, XRN1, YME1L1, YPEL5, YWHAE, ZC2HC1A, ZC3H13, ZFC3H1, ZFP42, ZMAT2,
ZNF236, ZNF273, ZNF285, ZNF37A, ZNF528, ZNF593, ZNF69, ZNF83, ZNF98

Set: HCC1937
